Relations of Homo sapiens SLC35F6 in MSigDB transcription factor motif sets, through Pathway Commons

SLC35F6 has its expression controlled by ELK1; JUN; SREBF1.